# HEY2 (hes related family bHLH transcription factor with YRPW motif 2)

Organism: Homo sapiens
Source: DoRothEA, low-confidence levels D and E
Confidence scale: A (highest, curated) to E (lowest, predicted from motifs or co-expression)

Confidence E, negative mode of regulation (3):
ACTA2, GATA4, GATA6

Confidence E, positive mode of regulation (525):
PDE1A, EN2, ZMYM6, IL31, TYRP1, BRSK2, FGD1, SH3BP2, OR6C1, PTPN3, EXOSC1, ARMH3, FBXL22, MYCT1, PREX2, MYOZ1, PKIB, ASXL3, GJA5, SLC38A5, CSDC2, LMOD1, PLET1, EFHD1, CARHSP1,
SLC26A10P, RGS6, CASQ2, NRN1, ARVCF, MPC1L, ICAM5, ADRA1A, PTK2, RRAD, ZNF536, SLMAP, PDE5A, CRYBB1, CSRP1, CBR3, HSPB7, ID4, TRAP1, TRIM64, ACTG2, PLCL1, CCDC154, ITIH3, RNF152,
ADCY5, RGS5, FOXL1, CORO2A, CSRP2, SBSPON, RANBP3L, ADAM33, ART3, CASTOR3P, INPP5B, TOP3A, NPTXR, FOXC2, ZNF254, AKAP6, MEOX2, TPM1, GUCY1A1, MAPKAPK3, TPM2, PARVB, CDH5, NBL1, PHGDH,
MCAM, SUSD5, SUGP2, KANK2, MYOCD, FHOD3, VARS2, IL17B, DNPEP, TTLL7, PI16, GLDN, DYNC2I2, CTNNA3, PARM1, ZNF341, TRIM74, SGK2, ZDHHC14, PIP5K1B, ADCY4, LRRC4B, CYB5R3, UTS2, LTBP4,
B4GALNT1, COX7A1, CNRIP1, ZIK1, MYLK, HRC, C16orf96, KATNA1, LCORL, PARP16, SLC16A3, FAM120C, SMARCD3, CHTOP, LILRA5, PRSS50, TMEM131L, KIAA0930, ISYNA1, SORBS3, PRDM16, CDH6, EBF3, DBNDD2, PDLIM5,
ZNRF2, KCNA5, RRAS, KANK3, MOB2, JAG1, PTCHD1, NSMF, MEI1, IL16, ADAP1, AJM1, MFAP3L, FRY, OR51E2, EMX2, CAPN1, SRL, INO80C, PDE3A, SCUBE3, SGCA, MICU3, ESAM, WNK3,
GYPB, ARHGEF10L, DLX4, HLX, MN1, TFEB, CACUL1, GMFG, STAC2, NR2F2, CNTN4, CHN1, PLCB4, CPED1, LARP6, USP36, HMGCL, ABI2, DNAJC15, ALDH1L1, PRUNE1, GUCY1B1, HES4, ITPR1, PODN,
SEMA3G, COL25A1, RAB9B, ZFYVE21, L3MBTL1, CNNM2, STRC, CAND2, LRG1, LBH, NDRG4, GRIP2, TRPM2, RPL29, CNN1, C14orf93, FREM1, SOX13, SLC12A4, PRR7, RPGRIP1, SYNM, SELENOO, SNTA1, PPFIA2,
HEYL, FBXW5, MEF2C, POLE4, SYNJ2, CLIP1, PPFIBP2, NOCT, DPM2, GALNT13, ITGA7, NBPF3, PTPRD, FOXS1, CARNS1, GAD1, SDS, IFT81, ASB2, ZNF197, TACR2, UNC5C, KCNMB1, USP46, PRKG1,
LINGO1, REEP1, EBF1, RYR2, EDNRA, MYL9, RBM24, CABIN1, FAM133A, ATP2A2, GRAP2, LGR6, CLEC14A, DACT3, ZBTB46, SLC2A7, HMOX1, MGST2, FXYD1, CMIP, NPAS4, TSPAN2, KLHL23, CPE, JMY,
ACAN, IFIT3, PPP1R3C, RNF216, KLHL30, SCN4B, RASGRP2, OLFM1, RGS9, ZIM3, GABRA4, ZNF33B, RASL12, LDB3, LIMS2, DBN1, CACNA1H, PPP1R14A, CCN3, POLR3GL, TTLL12, SIRT2, SORBS2, FHL5, INPP5A,
NR3C2, NPY1R, PPP1CA, FLNA, DGKG, LRRC23, PCCB, PRDM15, PRICKLE2, SLC1A5, MAGI2, FBLN7, DTNA, PLAC9, SGIP1, CIART, GIP, BCAM, SLFN14, STMN4, LDOC1, ITGA8, ZNF585B, CLUH, WIPF3,
TRAPPC9, PCYT1A, CD34, ZDHHC16, C12orf75, SMIM10, TMEM35A, GALNT12, TRAPPC11, ABCG5, MSRB3, TICAM1, HDAC5, MFN1, SLC17A5, MRAS, HVCN1, CENPM, SUSD2, FASN, GPR20, AMIGO2, HTR1B, FRMD8, OR1F1,
RAB3IL1, ANGPT2, TBX2, SNCG, CHLSN, MAPK3, ZP3, NTRK2, EIF1AX, OPRL1, NTF3, GPI, ZNF683, PPP1R12B, FPR2, PDE4C, KIF26A, KCNQ4, ACAD8, PGM5, PPM1N, TFR2, OCA2, CCM2L, REM1,
ABR, PCDH10, GLRX, CASP8, ZNF521, TRABD2B, KCNMA1, PHF19, MYH11, GALNT15, MARS1, MS4A5, EXOG, EHMT1, C1orf198, TSPAN9, PPP1R1B, MKRN1, JMJD1C, PLN, TCP11, NXPH3, GRK4, MYO3A, XK,
KBTBD12, TINAGL1, PLA2G10, FHL1, CCDC3, P3H2, PEAR1, BICRA, RBM47, KCNAB1, KLK12, DNMBP, RBPMS2, CTSB, RAB8A, RERGL, SMTN, SPEG, PTCD3, RASSF3, SYNGAP1, PDZRN3, DKK3, PPP2R3B, STMN1,
ARMH4, PLD5, TOX, RNF180, SH3BGRL, CAP2, PPP1R12A, PHLDB2, SENP1, IRF4, ACOT9, WTIP, SUOX, NID1, NOP14, TBX18, PDGFRB, PRTN3, CAMK2G, LSMEM2, PIK3R4, GYPA, CRIP2, GYPE, CRYBB3,
NUMBL, CAVIN2, C2CD2, TBXA2R, PPP2R2B, RHBDF2, TYSND1, TPSG1, CBFA2T3, FAT3, RBM3, SLC30A3, CDC23, NOTCH3, CLDN3, ANTXR1, EIF3CL, GTF3A, CABP1, PHLPP2, RASIP1, PDE1C, PRUNE2, DSTN, CCDC57,
CFTR, EOGT, RPEL1, MICAL1, PLIN3, STUM, WDR19, CAV3, ANGPT1, ART4, CDIN1, ADNP2, POMT1, AKAP1, ADD1, ADGRL3, NTN1, RBPMS, TLE5, GARNL3, PDZRN4, ARHGEF25, TCF7L2, ARHGEF17, RAB40B,
NGLY1, DAGLB, LSG1, CAV1, ZHX2, USP11, NKD1, BMX, TMEM47, LMAN2L, NTRK3, RBMS3, PHLPP1, FRZB, DYNC1I1, MUC6, NKAIN2, KIF13A, HEY1, RGS7BP, RCAN2, MYOM1, PPP1R16A, LPAR2, JPH2,
PRDM6, LRRC10B, MACROH2A1, GPRC5C, UNC13C, PYGM, JAG2, ATN1, MEF2D, NRGN, ARAP3, MAPK4, CLIC4, TIE1, MFSD1, ZMYND11, SLA, COL4A6, CPEB1, IRAG1, DOP1B, NRIP2, ANGPT4, CACNA1B, NHERF2
